Organism: Homo sapiens
Source: miEAA, NPInter precursor

microRNAs (1):
hsa-mir-137

microRNA set: TTN-AS1
